Organism: Homo sapiens
Source: Probes & Drugs

Targets (17):
- ALDH1A1 (aldehyde dehydrogenase 1 family member A1): biochemical pActivity 4.55
- BLM (BLM RecQ like helicase): biochemical pActivity 5.2
- CHRM1 (cholinergic receptor muscarinic 1): biochemical pActivity 7.1
- CYP1A2 (cytochrome P450 family 1 subfamily A member 2): biochemical pActivity 5.5
- CYP3A4 (cytochrome P450 family 3 subfamily A member 4): biochemical pActivity 5.1
- HSD17B10 (hydroxysteroid 17-beta dehydrogenase 10): biochemical pActivity 4.4
- KDM4E (lysine demethylase 4E): biochemical pActivity 4.45
- LEF: biochemical pActivity 5.3
- MTOR (mechanistic target of rapamycin kinase): cellular pActivity 4.73
- NFKB1 (nuclear factor kappa B subunit 1): biochemical pActivity 5.05
- NFO: biochemical pActivity 5.25
- NPSR1 (neuropeptide S receptor 1): biochemical pActivity 4.9
- PMP22 (peripheral myelin protein 22): biochemical pActivity 4.07
- RORC (RAR related orphan receptor C): biochemical pActivity 4.6
- TACR2 (tachykinin receptor 2): biochemical pActivity 5.91; cellular pActivity 5.08
- TACR3 (tachykinin receptor 3): antagonist; biochemical pActivity 7.88; cellular pActivity 6.96
- TSHR (thyroid stimulating hormone receptor): biochemical pActivity 4.9

Compound: SB 218795
